Compounds and their targets, DGIdb
Organism: Homo sapiens

LYS[Z(NO2)]-PRO: SLC15A1 (inhibitor; GuideToPharmacology); SLC15A2 (inhibitor; GuideToPharmacology)
AC-[13C,15N]PGP: SLC15A2 (GuideToPharmacology)
LYS[Z(NO2)]-VAL: SLC15A2 (inhibitor; GuideToPharmacology); SLC15A1 (inhibitor; GuideToPharmacology)
4-AMBA: SLC15A2 (inhibitor; GuideToPharmacology); SLC15A1 (inhibitor; GuideToPharmacology)
[14C]HISTIDINE: SLC15A3 (GuideToPharmacology); SLC38A5 (GuideToPharmacology); SLC15A4 (GuideToPharmacology)
COMPOUND 30 [PMID: 16455256]: SLC16A1 (inhibitor; GuideToPharmacology)
BAY-8002: SLC16A1 (inhibitor; GuideToPharmacology); SLC16A7 (inhibitor; GuideToPharmacology)
COMPOUND 18N [PMID: 34382802]: SLC16A3 (inhibitor; GuideToPharmacology)
7ACC2: SLC16A7 (inhibitor; GuideToPharmacology)
AZD3965: SLC16A7 (inhibitor; GuideToPharmacology); SLC16A1 (inhibitor; GuideToPharmacology)
ALKAVERVIR: SLC18A2 (TTD)
BEVANTOLOL HYDROCHLORIDE: SLC18A2 (TTD)
AV 133: SLC18A2 (TTD)
LOBELINE: SLC18A2 (TTD, TdgClinicalTrial)
DUTETRABENAZINE: SLC18A2 (inhibitor; ChEMBL)
DEXTROAMPHETAMINE SACCHARATE: SLC18A2 (inhibitor; ChEMBL); SLC6A3 (other/unknown; ChEMBL); SLC6A2 (other/unknown; ChEMBL)
VALBENAZINE TOSYLATE: SLC18A2 (inhibitor; ChEMBL, TTD)
[125I]IODOVINYL-TBZ: SLC18A2 (inhibitor; GuideToPharmacology)
[3H]TBZOH: SLC18A2 (inhibitor; GuideToPharmacology)
[125I]7-AZIDO-8-IODOKETANSERINE: SLC18A2 (inhibitor; GuideToPharmacology)
[11C]DTBZ: SLC18A2 (inhibitor; GuideToPharmacology)
[123I]IODOBENZOVESAMICOL: SLC18A3 (GuideToPharmacology)
[3H]VESAMICOL: SLC18A3 (GuideToPharmacology)
AMINOBENZOVESAMICOL: SLC18A3 (inhibitor; GuideToPharmacology)
VESAMICOL: SLC18A3 (inhibitor; GuideToPharmacology); CYP2D6 (DTC)
TALOTREXIN: SLC19A1 (DTC); FOLR1 (TTD); DHFR (TdgClinicalTrial)
COMPOUND 9 [PMID: 15615544]: SLC19A1 (inhibitor; GuideToPharmacology); DHFR (inhibitor; GuideToPharmacology)
NBI-59159: SLC1A1 (inhibitor; GuideToPharmacology)
L-β-BA: SLC1A1 (inhibitor; GuideToPharmacology)
WAY-213613: SLC1A2 (inhibitor; GuideToPharmacology)
DIHYDROKAINATE: SLC1A2 (inhibitor; GuideToPharmacology)
THREO-3-METHYLGLUTAMATE: SLC1A2 (inhibitor; GuideToPharmacology); SLC1A6 (inhibitor; GuideToPharmacology)
(R)-AS-1: SLC1A2 (modulator; GuideToPharmacology)
UCPH-101: SLC1A3 (inhibitor; GuideToPharmacology)
BENZYLCYSTEINE: SLC1A5 (inhibitor; GuideToPharmacology)
BENZYLSERINE: SLC1A5 (inhibitor; GuideToPharmacology)
Anticholinergics: SLC22A1 (PharmGKB)
Dopamine agonists: SLC22A1 (PharmGKB)
CYCLOGUANIL: SLC22A1 (PharmGKB)
Benzene sulfonamide derivative 16: SLC22A12 (TTD)
